# rhombomere 2

Organism: Mus musculus
Source: Enrichr library Allen Brain Atlas
Set type: genes expressed above or below the brain average in a brain structure
Resource: http://www.brain-map.org/

Up-regulated or higher (301):
Surf2, Cfl2, Lgals1, Tmem167, Tgif1, Kcnq4, Nif3l1, Vegfd, C18ORF8, Foxd4, Ipo11, ZNF420, Xaf1, Krtdap, Cd55, Il1r2, Pappa, Il13ra2, Pfdn4, LOC101928991, Ak8, Faf1, Polg2, Prap1, Fermt3,
Capn1, Cyp27a1, Csgalnact2, Orai1, Ube2v2, Ino80c, Fam8a1, Cdx4, Scn3a, Rnf152, Mto1, Otop2, Hibch, Cd177, Usp25, Anxa9, Crygs, Nup42, Lrrc26, Cidec, Ankrd35, Peli3, Pard3b, Lrrc1, Rassf10,
Cdh23, Prmt3, Cgrrf1, Uts2, Nhlrc1, Gjb1, Ca7, Usp39, Fbxw10, C2cd2, Nog, Otp, Asb17, Lrrc49, Pmp22, Or4b1, Abhd16b, Fkbp11, Nipbl, Fbln7, Polh, Wdr59, Slc41a2, Tcn2, Abca1,
Spp1, Qrsl1, Mep1b, Fchsd2, Crot, Slc6a2, Fstl1, P2rx6, Plau, Hars1, Cox15, Enpep, Dmp1, Rnf183, Sox6, Saxo6, Elovl5, Kdm2b, L3mbtl4, Fnta, Gls, Apoh, Eaf1, Arhgap9, Txnip,
Dbx1, Slc4a5, Itpr3, Prkaa1, Fgd4, Stk24, Krt16, Lypd4, Lyzl4, Cad, Tmem207, Grin2d, Sostdc1, CST9L, Pgghg, Rab30, Rassf4, Sgpp2, Slc31a1, Ramac, Or4k2, Ca13, Card9, Kank4, Sftpc,
Sv2c, Hccs, Esrrb, G6pc2, Unc5cl, Sptlc3, TPD52L3, Psmd5, Adap2, Bcas1, Nop10, Bpifc, Clic6, Fgf18, Pepd, ZNF449, Mrap2, Kcng4, Clgn, Dis3l, Tsfm, Hpn, Insl6, Hapln2, Thg1l,
Cthrc1, Atp8b1, S1pr2, Slc10a4, Rpgrip1l, Ggh, Glra4, Myom2, Ttc9c, Erich1, Det1, Clic3, Anxa4, Eif5a2, Ddt, Plek2, Ano7, Pdcd2, Has3, Fbxo40, Jak1, Tspan12, Parva, Tab3, Itga9,
Cables2, Rhbdd3, Evpl, Serpina7, Spr, Tespa1, Senp5, Dmrt3, Ninj1, Agpat3, Casp14, Tns1, Chpf, Ostf1, Ncf1, Gcsh, C14ORF37, Slc18a3, Pthlh, Rbak, Crygn, Upp2, Fgd5, ZNF454, Pglyrp2,
Dbh, Pgm3, Zdhhc1, C5ORF47, Slc6a4, KIAA1614, Mtap, Corin, Zdhhc3, Slc45a3, Slc39a14, Il12rb2, Tff3, Atp5pf, Kcnj14, Abhd3, OR2T8, Shcbp1, Tal2, KIAA1919, Tfpi2, Rilp, Gltpd2, Mrpl21, Gsr,
Prr5l, Kcnrg, Esrp2, Sarm1, Lmod2, Cast, Ptpmt1, Ube2l6, Cst8, Tsen15, Coq10a, Sdr9c7, Cdk1, Fitm2, Dnpep, Nrn1l, Ttk, Mmp8, Pals1, Emx2, Cep152, Hddc2, Mkks, Rln3, Tph2,
Ublcp1, Gimap1-gimap5, Gmppb, Retsat, Klk14, Nr1h4, Tcf15, Gp2, Ing3, Gdf2, Helq, Cdca7, Dach2, Tdrd9, Mfng, Fbxl18, Pth, Anln, Rassf6, Esrrg, Calcb, Sync, Kctd9, Esyt1, Stk3,
Eef1akmt2, Ccdc110, Pdgfrl, Rorc, Glra1, Gdap2, Gpr82, Ap3s2, Slc17a8, Cacybp, Stk32a, Yars1, Adamts14, Plcd4, Aqp1, Zfp689, Igsf10, C1qb, S100b, Ackr5, Sprr3, Itgb5, SLCO1A2, P2rx5, Pkn3,
Timm8a1

Down-regulated or lower (300):
Aatf, Abhd12b, Acap2, Actr2, Adam10, Agap2, Ajap1, Ankra2, Ankrd39, Anks4b, Ap2a2, Ap3m2, Ar, Arhgef17, Arl4a, Astn1, Atp2b1, Atp6ap1, Atp6v0c, Atxn2l, Auts2, Avpr1a, Bcl11a, Bcl11b, Bhlhb9,
Btbd9, C19ORF68, C1ORF95, C1qtnf4, C2cd2l, C4ORF29, C9ORF142, Ca11, Ca4, Cacna1d, Cacna1e, Cacna1h, Cacnb3, Calb1, Camk2a, Camk2b, Casd1, Cbll1, Ccdc15, Ccl5, Ccnd1, Cdh10, Cdh2, Cdk5r1, Cdkl5,
Celf2, Celf3, Chmp1b, Chrm1, Cnbp, Cnot3, Cnr1, Col25a1, Copz1, Cpe, Cpne7, Cpsf1, Cpsf7, Csf3r, Csmd3, Ctnnb1, Ctxn1, Cxadr, Cxcl14, Cyc1, Cyp17a1, Cyp46a1, Dbn1, Dbr1, Dcaf7,
Ddost, Dgcr8, Dlk2, Dnajb5, Dpy19l3, Dscaml1, Dtx3, Dyrk1b, E2f5, Egr1, Egr3, Eid2b, Erc2, Erp29, Ets2, Exd2, Fam117b, Fam120c, Fbxl16, Fbxl3, Flna, Foxj2, Foxl1, Fubp3, Fxr2,
Gabbr1, Gabra4, Gabrb1, Gap43, Gapdh, Gas7, Glce, Gnb4, Gpi1, Gpm6a, Gpr146, Gprin1, Gria1, Grik5, Grk3, Grm7, H2ac15, H2ac4, Hcfc1, Hdgfl2, Hectd4, Hes1, Hes5, HIST1H2BO, Hmgn1,
HMP19, Hnrnpc, Hook1, Hspa2, Htatip2, Huwe1, Igfbpl1, Igsf8, Il10rb, Il22ra1, Ip6k2, Itm2c, Iyd, Jph4, Kalrn, Kcnip2, Kcnn3, Kcnt2, Kctd16, KIAA2022, Kif24, Krabd3, Lama4, Lancl1, Lca5,
Ldb1, Ldha, Leng8, Lgals12, Lhx2, Limd2, LOC728392, Lratd1, Lrfn5, Lrrc7, Lrrn2, Luc7l2, Luc7l3, Lypd6, Mansc1, Map2k1, Mbd6, Mef2c, METTL2A, Mmp16, Morf4l2, Mpp2, Mpzl1, Mta1, Mtch1,
Mtpn, Nbea, Ncald, Ncoa5, Necab1, Nell2, Neu3, Neurl4, Nlgn2, Nlgn3, Nos3, Npy1r, Npy2r, Ntrk2, P2ry1, Pcdh19, Pcdha10, Pcdha11, Pcdha5, Pcdha7, Pcdha9, Pcdhb5, Pcdhga10, Pcdhga11, Pcdhga12,
Pde1a, Pde4b, Pdgfra, Pdlim7, Pgrmc1, Phc1, Pja1, Plxnb2, Ppic, Ppp1r10, Ppp2r2c, Ppp3ca, Prickle2, Prkce, Prkcg, Prrc2b, Ptprn, Ptprt, Pum2, Rab14, Rab5b, Rapgefl1, Rasal1, Rbbp9, Rc3h1,
Rcan1, Reep2, Rgl1, Ric8a, Rims2, Rnf114, Rnf186, Rnf215, Rps27a, Rsph6a, Rtn4rl1, Safb, Satb1, Sbf2, Scn2a, Scn2b, Serp2, Sez6l, Sfpq, Sgsm2, Shisa7, Shisa9, Sirpa, Slc2a13, Slc35a1,
Smarca1, Snca, Sox12, Sp4, Sprn, Srek1, Srsf2, Srsf3, Ssbp4, St14, St8sia3, Stx1a, Sub1, Sun1, Syngap1, Synpr, Syt10, Syt16, Tac2, Tbc1d21, Tcf20, Tent2, Timp2, Tmed1, Tmem109,
Tmem59, Tmem64, Tnfaip6, Traip, Trmt1, Trpc4, Trrap, Tsnax, Tub, Tusc3, Txn2, Unk, Upf3a, Usp22, Usp27x, Usp30, Wasf1, Wipf2, Zbtb7b, Zfand3, Zfp445, Zfp512b, Zfp523, Zfp827, ZNF3
